Organism: Caenorhabditis elegans
Source: Gene Ontology annotations
Aspect: molecular function
Evidence codes: IBA biological aspect of ancestor; IEA electronic annotation; ISS sequence or structural similarity

Genes annotated directly (2):
- C15B12.1: enables, IEA; IBA; ISS PMID:10642506
- C15B12.8: enables, IEA; IBA

GO term: sarcosine oxidase activity
Catalysis of the reaction: H2O + O2 + sarcosine = formaldehyde + glycine + H2O2.
Identifier: GO:0008115
Parent terms: is a oxidoreductase activity, acting on the CH-NH group of donors, oxygen as acceptor
